Organism: Homo sapiens
Source: DGIdb

Targets (5):
- DRD1 (dopamine receptor D1): TdgClinicalTrial
- DRD4 (dopamine receptor D4): TdgClinicalTrial
- DRD2 (dopamine receptor D2): TdgClinicalTrial
- DRD5 (dopamine receptor D5): TdgClinicalTrial
- DRD3 (dopamine receptor D3): TdgClinicalTrial

Compound: LU 02-750
